Disease: complex cortical dysplasia with other brain malformations 10
Species: Drosophila melanogaster
Database: Alliance of Genome Resources disease annotations
Description: A complex cortical dysplasia with other brain malformations characterized by severely impaired global development associated with abnormalities on brain imaging, including lissencephaly, cortical dysplasia, subcortical heterotopia, and paucity of white matter that has material basis in homozygous or compound heterozygous mutation in the APC2 gene on chromosome 19p13.
Identifier: DOID:0061143
Synonyms: CDCBM10
Parent terms: is a autosomal recessive disease; is a complex cortical dysplasia with other brain malformations
Evidence codes: IEA electronic annotation

Associated genes (2):
- Apc (APC-like): implicated via orthology, IEA based on APC2 (Hsa)
- Apc2 (Adenomatous polyposis coli 2): implicated via orthology, IEA based on APC2 (Hsa)
